Gene list: acetyl-coa transporter activity
Species: Homo sapiens
Database: Harmonizome dataset GO Molecular Function Annotations 2015
Description: Enables the directed movement of acetyl-CoA into, out of or within a cell, or between cells. Acetyl-CoA is a derivative of coenzyme A in which the sulfhydryl group is acetylated; it is a metabolite derived from several pathways (e.g. glycolysis, fatty acid oxidation, amino-acid catabolism) and is further metabolized by the tricarboxylic acid cycle. It is a key intermediate in lipid and terpenoid biosynthesis. (Gene Ontology, GO_0008521)
Link: http://amigo.geneontology.org/amigo/term/GO:0008521
Set type: molecular function

Genes (1):
- SLC33A1 (solute carrier family 33 member 1)
